Organism: Homo sapiens
Source: ChEA3 tissue library, ovary
Content: genes co-expressed with the factor in samples of this tissue

Co-expressed genes (300):
AC097721.1, RP11-375N9.2, RP11-477L16.2, RP11-419C19.3, C16orf90, PAICSP4, RPL7P42, RPS12P28, ATF4P1, ATF4P2, HSPD1P6, RPL23AP52, RP5-916O11.3, PHOX2B, RP11-325E14.2, FAM204BP, UBE2L5, RNASE7, SDHCP2, KRT18P61, TULP1, RP11-367E12.4, RP11-178C3.6, ATP5MC2P4, RPL18AP16,
PAX1, ZNF579, CTC-260E6.12, SP7, AC107982.4, ADAM5, HMGB4, SIGLEC16, ANP32BP3, TMED10P1, CAAP1, VDAC1P2, RP11-603J24.7, RP11-428O23.1, THEM5, SGF29, RP11-281O15.2, P2RY14, ZMYND12, SPATA46, RP11-552F3.12, RP11-11M20.2, RP5-1166A24.1, SMPX, VIT,
FXNP2, ANXA2P2, RP11-805F19.4, ZNF428, CTD-2179L22.1, RP11-1275J23.3, GTF2IP1, RP13-93L13.2, OR2D3, RP11-9E13.4, RPS3P7, ZNF492, CPNE9, SRRM1P3, CTD-2647E9.1, RP11-81B10.2, OR1AA1P, RNF148, RP11-747H12.5, SERBP1P3, RP11-403F21.4, ZFP90, RP11-235P11.1, RP11-69M1.4, RPL6P25,
RP11-117N2.2, ST13P3, IGHV5-78, ZNF585A, PIK3IP1, HPGDS, ESYT3, C22orf46P, RP11-114H24.4, RP5-1092L12.2, RGR, UHRF2P1, PCDH12, ZNF883, TEN1-CDK3, IGHV3-42, RP11-846F4.6, OR1J1, ACTL6B, HNRNPRP1, KRT8P33, SETBP1, SENP2, RP11-12A20.10, CTD-2501B8.1,
NFKBID, CBX3P9, PCDHB10, RPS2P32, RAB42, KIF9, SOCS5P4, SH3GL1P2, GPR63, TRMT11, RP11-159H10.1, CFAP107, ALPK1, CTD-2207O23.12, TMEM106A, RPS3AP35, INPP5K, OR51R1P, RORB, ITGA10, AP3S2, GPR82, RP11-460G11.2, RP11-462D18.2, RPL29P33,
RP11-510I6.2, LL0XNC01-131B10.2, GP1BB, RP13-130D24.1, GAB2, RP11-142C4.5, CABP7, RPL23AP30, RP11-49I11.2, AP000687.1, C21orf58, AACS, RP11-492I2.1, ABCB10P3, SMIM21, KRT8P32, BCLAF1, RP3-337H4.6, AC073135.8, CICP6, RP11-438J1.1, CTD-2014B16.1, SHLD1, MAML1, RP11-29H23.5,
SYT17, PRSS35, LL0XNC01-116E7.1, AC110299.5, RP11-526D8.11, BMI1, CTC-329H14.1, CTLA4, ARL10, ING2, RP11-489M13.1, PCDH11Y, SPDYA, NAT10, KRT18P24, TRIM45, TFDP2, MED15P9, HAUS6P3, MYLKP1, UVRAG, OPRK1, CYP2T1P, FAM135B, CTD-2270N23.1,
RP11-195E2.1, RPS3AP33, HMGB2P1, PRRG4, VSIG10L, IMMP1L, RPL23AP82, MT1A, NBPF2P, UBOX5, RP11-571F15.2, FSTL4, MYH3, ALDH1L2, PRND, KRT8P2, SYT6, SQOR, RAP1BP1, BCAS2P2, AC016894.1, TSLIG3C, CYP2A7, SULT1A1, SURF2,
ATL1, NRBF2P5, RP11-57B24.1, RP11-264F23.1, NAPEPLD, DAQB-331I12.15, ODAPH, BTK, RP11-430L17.1, SERPINA10, DCAF16, KRT8P31, EIF4A1P7, CHGB, ZNF718, CFAP70, PRDX3P1, MSH6, TIPE3, THOC6, RP11-471B18.1, RP11-484L7.1, SLC25A28, RUNX1T1, SH3PXD2A,
IGHV3OR16-15, SNX29P2, RSL24D1P1, KCNMB2, JARID2, GS1-114I9.3, RP11-166B2.1, GM2A, RP4-539M6.19, LURAP1, CACNG5, CSRNP2, TIAL1, FAM90A20, KRT18P38, EPM2A, PYROXD2, PCBP3, ADAMTS7P1, CEACAMP1, RP11-154D6.2, RP4-714D9.4, RP3-354N19.3, EMSY, MS4A10,
CHMP7, SLC15A1, RP3-382I10.3, RP11-781E19.1, LA16C-431H6.6, RSPH9, CDK11A, PKP1, SPATA1, NUP42, GPATCH2L, PSG3, CD40LG, CTB-102L5.4, ZNF969P, PPIL3, RP11-1396O13.2, SPAAR, TRIM21, AC010150.1, ABC13-47656900H15.1, POLR3D, RIPPLY3, IL12RB1, SS18L2,
SYN1, ZNF239, MTND6P4, TUBB6, RPL12P16, RP11-290L1.4, UNC80, RP11-465B22.3, UBE2J2, ZNF106, ZP3, LYG1, KIAA0408, BAG4, SUGP1, C12orf43, PCDHGA5, DAOA, RP11-435F17.3, RP1-278E11.3, SKOR2, CCDC39, CLEC5A, CD96, AC005740.4

Transcription factor: HSFY1 (heat shock transcription factor Y-linked 1)
